Organism: Rattus norvegicus
Source: Rat Genome Database disease ontology annotations
Evidence codes: IDA direct assay; IEP expression pattern; IMP mutant phenotype; ISO sequence orthology

Genes annotated directly (62):
- Atp5f1a (ATP synthase F1 subunit alpha): ISO PMID:24448401
- Avp (arginine vasopressin): IEP PMID:18925713
- Bdnf (brain-derived neurotrophic factor): treatment, IEP PMID:24622829; IEP PMID:32227765
- C1r (complement C1r): ISO from ClinVar PMID:35307828
- Ccm2 (CCM2 scaffold protein): ISO from ClinVar PMID:28492532
- Cdk5 (cyclin-dependent kinase 5): treatment, IEP PMID:27118553
- Chmp2b (charged multivesicular body protein 2B): ISO from ClinVar PMID:35307828
- Col4a1 (collagen type IV alpha 1 chain): ISO from ClinVar PMID:28492532
- Colgalt1 (collagen beta(1-O)galactosyltransferase 1): ISO from ClinVar PMID:35307828
- Creb1 (cAMP responsive element binding protein 1): treatment, IDA PMID:27923588
- Diaph1 (diaphanous-related formin 1): ISO from ClinVar PMID:28492532
- Dnajc13 (DnaJ heat shock protein family (Hsp40) member C13): ISO from ClinVar PMID:35307828
- Eif4e (eukaryotic translation initiation factor 4E): IEP PMID:23053837
- Epo (erythropoietin): IEP PMID:17037738
- Fgfr1 (Fibroblast growth factor receptor 1): treatment, IEP PMID:22500404
- Flt1 (Fms related receptor tyrosine kinase 1): treatment, IEP PMID:22500404
- Gclm (glutamate cysteine ligase, modifier subunit): susceptibility, ISO PMID:17548779
- Gpx1 (glutathione peroxidase 1): treatment, IEP PMID:24968700
- Grin1 (glutamate ionotropic receptor NMDA type subunit 1): ISO PMID:25261450
- Grin2a (glutamate ionotropic receptor NMDA type subunit 2A): ISO PMID:25261450; ISO from ClinVar PMID:35307828
- Grin2b (glutamate ionotropic receptor NMDA type subunit 2B): severity, ISO PMID:25261450
- Gsk3b (glycogen synthase kinase 3 beta): treatment, IDA PMID:27118553
- Hspa1a (heat shock protein family A (Hsp70) member 1A): ISO PMID:15832029
- Hspa1b (heat shock protein family A (Hsp70) member 1B): ISO PMID:15832029
- Htra1 (HtrA serine peptidase 1): ISO from ClinVar PMID:24500651
- Igf1 (insulin-like growth factor 1): IEP PMID:22342912 | severity, ISO PMID:16181175
- Igf1r (insulin-like growth factor 1 receptor): ISO PMID:16983186
- Il1b (interleukin 1 beta): ISO PMID:16600299
- Itm2b (integral membrane protein 2B): ISO from ClinVar PMID:33268848
- Krit1 (KRIT1, ankyrin repeat containing): ISO from ClinVar PMID:33268848
- Mapk1 (mitogen activated protein kinase 1): treatment, IEP PMID:24070657
- Mapt (microtubule-associated protein tau): treatment, IDA PMID:27118553
- Mir143 (microRNA 143): exacerbates, IDA PMID:36459592 | treatment, ISO PMID:36459592
- Mmp2 (matrix metallopeptidase 2): IEP PMID:16385583
- Mthfr (methylenetetrahydrofolate reductase): ISO from ClinVar PMID:35307828
- Mtor (mechanistic target of rapamycin kinase): IEP PMID:23053837
- Nefl (neurofilament light chain): ISO PMID:29391125
- Nmnat2 (nicotinamide nucleotide adenylyltransferase 2): ISO from ClinVar PMID:35307828
- Nox1 (NADPH oxidase 1): treatment, IMP PMID:24294978
- Ntrk2 (neurotrophic receptor tyrosine kinase 2): treatment, IEP PMID:32227765
- Pcnt (pericentrin): ISO from ClinVar PMID:35307828
- Pde9a (phosphodiesterase 9A): treatment, ISO PMID:30916555
- Polg (DNA polymerase gamma, catalytic subunit): ISO from ClinVar PMID:25741868
- Pon2 (paraoxonase 2): ISO PMID:11803456
- Prnp (prion protein): ISO from ClinVar PMID:35307828
- Rpgrip1l (Rpgrip1-like): susceptibility, ISO PMID:22425971
- Rps6 (ribosomal protein S6): treatment, IEP PMID:25767501
- Sdhaf1 (succinate dehydrogenase complex assembly factor 1): ISO from CTD PMID:19465911
- Slc20a2 (solute carrier family 20 member 2): ISO from ClinVar PMID:35307828
- Smad4 (SMAD family member 4): ISO from ClinVar PMID:28492532
- Snca (synuclein alpha): ISO PMID:18577885; ISO from ClinVar PMID:35307828
- Sncg (synuclein, gamma): ISO PMID:18577885
- Srebf2 (sterol regulatory element binding transcription factor 2): ISO PMID:16082694
- Sst (somatostatin): IEP PMID:18925713
- Thsd1 (thrombospondin type 1 domain containing 1): ISO from ClinVar PMID:35307828
- Tmem106b (transmembrane protein 106B): ISO from ClinVar PMID:33268848
- Tnf (tumor necrosis factor): susceptibility, ISO PMID:11273064
- Tp53 (tumor protein p53): IEP PMID:18083315
- Tsc2 (TSC complex subunit 2): ISO from ClinVar PMID:25741868
- Tubb2a (tubulin, beta 2A class IIa): ISO from ClinVar PMID:35307828
- Ubqln2 (ubiquilin 2): ISO from ClinVar PMID:35307828
- Vps13a (vacuolar protein sorting 13 homolog A): ISO from ClinVar PMID:35307828

Further genes annotated to more specific terms (6):
- App (amyloid beta precursor protein)
- Bax (BCL2 associated X, apoptosis regulator)
- Bcl2 (BCL2, apoptosis regulator)
- G6pd (glucose-6-phosphate dehydrogenase)
- Il2 (interleukin 2)
- Notch3 (notch receptor 3)

Disease: vascular dementia
A dementia that involves impairments in cognitive function caused by problems in blood vessels that feed the brain.
Identifier: DOID:8725
Synonyms: acute onset vascular dementia; Arteriosclerotic Dementia; arteriosclerotic dementias; Binswanger's Disease; Binswanger's Encephalopathy; Binswanger Disease
Parent terms: is a dementia; is a intracranial arteriosclerosis; is a cerebrovascular disease; is a Leukoencephalopathies
Child terms with annotated genes: CADASIL (2); Multi-Infarct Dementia (5)
